Organism: Homo sapiens
Source: GenCC gene-disease validity submissions

Genes (1):
- BCL11A (BCL11 transcription factor A): moderate (autosomal dominant, Ambry Genetics); definitive (autosomal dominant, ClinGen) PMID:27453576 PMID:28891213; strong (autosomal dominant, Illumina) PMID:27453576 PMID:28589569; strong (autosomal dominant, Labcorp Genetics (formerly Invitae)) PMID:27453576; 3 more

Disease: Dias-Logan syndrome
Identifier: MONDO:0014914
